# GadX iModulon

Organism: Escherichia coli K-12 MG1655
Source: iModulonDB, dataset precise815
Method: independent component analysis of an RNA expression compendium
Expression variance explained: 2.31%

Member genes:
- glsA (b0485): glutaminase 1 [Amino acid transport and metabolism]
- ybaT (b0486): putative transporter YbaT [Amino acid transport and metabolism]
- gadC (b1492): L-glutamate:4-aminobutyrate antiporter [Amino acid transport and metabolism]
- gadB (b1493): glutamate decarboxylase B [Amino acid transport and metabolism]
- rcsB (b2217): DNA-binding transcriptional activator RcsB [Transcription]
- yhiM (b3491): inner membrane protein with a role in acid resistance [Function unknown]
- slp (b3506): starvation lipoprotein [Cell wall/membrane/envelope biogenesis]
- dctR (b3507): putative DNA-binding transcriptional regulator DctR [Transcription]
- yhiD (b3508): inner membrane protein YhiD [Function unknown]
- hdeB (b3509): periplasmic acid stress chaperone [Cell wall/membrane/envelope biogenesis]
- hdeA (b3510): HdeA monomer, chaperone active form [Cell wall/membrane/envelope biogenesis]
- hdeD (b3511): acid-resistance membrane protein [Function unknown]
- gadE (b3512): DNA-binding transcriptional activator GadE [Transcription]
- mdtE (b3513): multidrug efflux pump membrane fusion protein MdtE [Cell wall/membrane/envelope biogenesis]
- mdtF (b3514): multidrug efflux pump RND permease MdtF [Defense mechanisms]
- gadA (b3517): glutamate decarboxylase A [Amino acid transport and metabolism]
- aidB (b4187): putative acyl-CoA dehydrogenase AidB [Lipid transport and metabolism]

Regulator: GadX
Category: Redox Stress
Overlap with the known regulon: precision 59%, recall 77%
